CCDC17 (coiled-coil domain containing 17)
Homo sapiens, ChEA3 tissue library, all tissues

Content: genes co-expressed with the factor in samples of this tissue

Co-expressed genes (300):
LRRC46, CIMIP1, GAS2L2, CCDC78, WDR38, CFAP157, C11orf16, CDHR3, CIBAR2, CD164L2, RSPH1, SNTN, LDLRAD1, FOXJ1, FAM216B, CLXN, MS4A8, TEKT1, CR392000.1, TPPP3, UBXN10, CFAP100, DCDC2B, RP11-467J12.4, DNAI2,
PLEKHS1, LRRC71, C1orf87, ODAD1, SAXO2, DNAH3, CFAP45, CCDC190, TSPAN1, SPATA18, CYP2F1, CFAP43, LRRC10B, CYP4B1, TUBA4B, CFAP65, WFDC6, ALDH3B1, DRC3, DNAH9, CCDC33, TMEM190, CROCC2, SPEF1, SCGB1A1,
LRRC23, CNGA4, ZMYND10, DNAI1, DNAAF1, SLC44A4, VWA3B, NWD1, WFDC2, ROPN1L, PLEKHG7, APOBEC4, RSPH4A, PRR29, SCGB3A1, DTHD1, CAPSL, TEKT4, CRACDL, CFAP73, CFAP70, DNAH12, CAPS, SPAG6, DNAH10,
CXCL17, DNAH5, LOC102723475, CFAP141, CFAP52, C11orf97, DRC1, NHLRC4, BPIFB1, CFAP46, DNAH2, TMEM231, CCDC146, CFAP57, CFAP126, STOML3, CFAP90, FAM81B, ERICH3, CACNG6, TSPAN19, CIMAP3, HOATZ, AGBL2, GSTA2,
MAPK15, MORN5, CLIC6, ZBBX, FHAD1, ECT2L, MSMB, SLC22A4, CIMIP2B, FRMPD2, CFAP44, SPAG17, CROCC, TTLL9, ECRG4, CFAP91, C7orf57, ANKRD66, KIF19, CHST9, CDS1, PRDX5, DNAJA4, DNAAF3, ODAD2,
DRC7, ATP2C2, FANK1, DZIP1L, ABCA13, DNALI1, AGR3, HYDIN, SPAG8, PIERCE1, CAPN9, MUC15, DHRS9, CDHR4, VWA3A, CFAP184, DNAAF8, CETN2, DNAH6, ODAD3, ALOX15, CABCOCO1, CFAP276, AQP3, ADH7,
ODAD4, DYNLRB2, CCDC187, ARMC3, DYNLT4, SERPINB11, CCDC40, AQP5, SRD5A2, MARCHF10, TTC21A, TUBB4B, CFAP263, RRAD, DYDC2, C22orf15, NEK10, IFT172, CYP2B7P, LRRC43, SLPI, DUOX1, CELSR1, AK8, TTC29,
BPIFA1, TEKT2, TIPE1, SAXO4, DNAH1, MAP3K19, RP11-569D9.5, GSTA1, ADGB, CFAP53, IFT140, CFAP206, MUC16, PLAAT2, CYP2A13, MUC5AC, RP1, AK7, MUC20, DRC10, BAIAP3, TTLL10, ELF3, DRC2, OMG,
SPATS1, SEC14L3, SCNN1B, DRC9, RIBC1, EFHB, DLEC1, CCDC60, LRRC56, GRIN3B, ALDH3A1, PRR15, FAM187A, TJP3, TMC4, TOGARAM2, TRPV4, BBOF1, DUOXA1, LRP11, CFAP77, TSNAXIP1, VSTM2L, MUC4, EFHC1,
DNAH11, NSUN7, RABL2A, RSPH10B, CFAP221, CATSPERD, ANKMY1, CES1, KATNIP, DNAH7, ARHGAP39, CRIP1, CFAP144, KCNRG, ERN2, ANKRD65, WNT9A, NEK11, SPEF2, BICDL2, FXYD3, LRRC18, DNAJB13, CCDC170, SPA17,
EPHX1, IL5RA, CFAP99, BEST4, SLC27A2, ENKUR, DRC12, FAM174A, ST6GALNAC2, SPMIP6, TP73, ST6GALNAC1, CIB1, CFAP95, CCDC39, DNAI3, PROS1, C6orf118, ATP12A, PPIL6, SCPEP1, CC2D2A, USP43, DYNLT5, SERPINB3,
CLMN, ZNF474, AKAP14, MDH1B, FAM3D, OSCP1, CCDC89, IFT54, RFX2, CCDC74B, BAIAP2L1, AMY1B, KNDC1, CDH26, TFF3, CHST6, RAB36, IK, NME5, PROM1, PRSS12, PACRG, CES4A, SCNN1A, AMY1C
